# PMC7378646 F3

Organism: Homo sapiens
Source: Enrichr library PFOCR Pathways 2023
Set type: genes read from a pathway figure of a published paper
Resource: https://pfocr.wikipathways.org/

Genes (9):
LATS1 LATS2 MST1 RPTOR SMAD1 SMAD4 SMAD5 TAFAZZIN YAP1

Study: PMC7378646
